# autophagic vacuole membrane

Organism: Homo sapiens
Source: Harmonizome dataset GO Cellular Component Annotations 2015
Set type: cellular component

The lipid bilayer surrounding an autophagic vacuole, a double-membrane-bounded vesicle in which endogenous cellular material is sequestered. (Gene Ontology, GO_0000421)

Genes (20):
ATG16L1, ATG16L2, ATG9A, ATG9B, ENTPD4, GABARAP, GABARAPL1, GABARAPL2, IRGM, MAP1LC3A, MAP1LC3B, MAP1LC3B2, MAP1LC3C, RPN2, STX17, TECPR1, TM9SF1, TMEM74, VMP1, WIPI1

Link: http://amigo.geneontology.org/amigo/term/GO:0000421
